cristae formation
Homo sapiens, Gene Ontology annotations

The assembly of cristae, the inwards folds of the inner mitochondrial membrane.

Identifier: GO:0042407
Parent terms: is a inner mitochondrial membrane organization
Aspect: biological process
Evidence codes: IBA biological aspect of ancestor; IDA direct assay; IEA electronic annotation; IMP mutant phenotype; NAS non-traceable author statement

Genes annotated directly (14):
- APOO (apolipoprotein O): involved in, IMP PMID:25764979; NAS PMID:25997101; IEA; IBA
- APOOL (apolipoprotein O like): involved in, NAS PMID:25997101; IEA; IBA
- CHCHD3 (coiled-coil-helix-coiled-coil-helix domain containing 3): involved in, IMP PMID:25781180; NAS PMID:25997101; IMP PMID:32567732; IMP PMID:33130824
- CHCHD6 (coiled-coil-helix-coiled-coil-helix domain containing 6): involved in, IMP PMID:22228767; NAS PMID:25997101; IBA
- DNAJC11 (DnaJ heat shock protein family (Hsp40) member C11): involved in, IMP PMID:25111180; IBA; IEA
- IMMT (inner membrane mitochondrial protein): involved in, IMP PMID:25781180; NAS PMID:25997101; IMP PMID:32567732; IMP PMID:33130824; 1 more
- LETM1 (leucine zipper and EF-hand containing transmembrane protein 1): involved in, IMP PMID:18628306
- MICOS10 (mitochondrial contact site and cristae organizing system subunit 10): involved in, NAS PMID:25997101; IMP PMID:32567732; IMP PMID:33130824
- MICOS13 (mitochondrial contact site and cristae organizing system subunit 13): involved in, IMP PMID:25997101; NAS PMID:25997101; IMP PMID:32567732; IBA
- OPA1 (OPA1 mitochondrial dynamin like GTPase): involved in, IDA PMID:32245890; IMP PMID:32567732; IMP PMID:33130824; IEA
- SAMM50 (SAMM50 sorting and assembly machinery component): involved in, IMP PMID:22252321; IMP PMID:25781180
- SLC25A46 (solute carrier family 25 member 46): involved in, IMP PMID:27390132
- TAFAZZIN (tafazzin, phospholipid-lysophospholipid transacylase): involved in, IMP (occurs in lymphoblast) PMID:16857210; IMP PMID:17043667
- UQCC3 (ubiquinol-cytochrome c reductase complex assembly factor 3): involved in, IMP PMID:25605331

Complexes and other annotated entities (1):
- MICOS mitochondrial contact site and cristae organizing system complex: involved in, NAS PMID:25997101
